GOMF_UBIQUITIN_PROTEIN_TRANSFERASE_INHIBITOR_ACTIVITY
Homo sapiens, MSigDB 2026.2.Hs, GO molecular function

ubiquitin-protein transferase inhibitor activity

Exact source: GO:0055105

Members (18):
ARHGAP5-AS1 BAG5 CD83 CDKN2A FBXO43 FBXO5 GLMN HTRA2 LIMK1 OTUB1 PARK7 RPL11 RPL23 RPL37 RPL5 RPS15 RPS20 RPS7
